fetal process involved in parturition
Macaca mulatta, Gene Ontology annotations

A reproductive process occurring in the fetus that results in birth.

Identifier: GO:0060138
Parent terms: is a multicellular organismal reproductive process; part of parturition; part of embryo development ending in birth or egg hatching
Aspect: biological process
Evidence codes: IEA electronic annotation; ISS sequence or structural similarity

Genes annotated directly (1):
- OXTR (oxytocin receptor): involved in, IEA; ISS
